Organism: Homo sapiens
Source: Enrichr library lncHUB lncRNA Co-Expression
Set type: genes whose expression correlates most with the named gene across public RNA-seq samples
Resource: https://amp.pharm.mssm.edu/lnchub/

Genes (100):
DEPP1, ANKRD33B, ZNF395, GALNT14, CLK4, INSIG2, SLC2A5, ATP8B3, C19orf67, COXFA4L2, HILPDA, CES3, PRIMA1, FLT4, NOTCH4, POFUT4, PPFIA4, CLEC18A, FAM13A, CLEC18B, EXOC3L2, TMEM140, FLT1, C5orf46, SPAG4,
ANGPTL4, MTCP1, ADM, EGLN3, SEMA5B, IGFBP3, CDK18, SLC6A8, PREX2, EPO, HSF4, CMC4, HPCAL1, TGFA, ALPK2, NPHP3-ACAD11, SYNPO, ASPA, FGF11, MAP3K7CL, CFAP96, ADSS1, PGF, GAL3ST1, MAF,
UBA5, SLC16A3, DOC2A, FBXO17, NRIP2, AGBL3, SNX33, ACAD11, CA9, SEC14L6, PNCK, PLOD2, COL23A1, ZNF83, GPR4, RNASET2, CLEC18C, NOL3, TM4SF18, SLC28A1, ENPEP, SLC15A4, PHKA2, LINC03040, KRABD3,
LOX, SH3BP2, LRRC41, CD70, OR2A4, MYOCOS, PFKP, FBXO16, DLL4, INSR, FAM153A, SLC6A3, NNMT, PRSS53, NRP1, ENPP3, TLR3, ESM1, MAP7D2, TNIP1, SORCS3, CES4A, PLIN2, KISS1R, ANGPT2

Set: LINC02783
